Organism: Dictyostelium discoideum
Source: Gene Ontology annotations
Aspect: molecular function
Evidence codes: IBA biological aspect of ancestor

Genes annotated directly (1):
- DDB_G0291816 (hypothetical protein): enables, IBA

GO term: 3-mercaptopyruvate sulfurtransferase activity
Catalysis of the reaction: 2-oxo-3-sulfanylpropanoate + [thioredoxin]-dithiol = [thioredoxin]-disulfide + hydrogen sulfide + pyruvate + H+. Note that 2-oxo-3-sulfanylpropanoate is also known as 3-mercaptopyruvate.
Identifier: GO:0016784
Synonyms: 3-mercaptopyruvate sulphurtransferase activity; mercaptopyruvate sulfurtransferase activity
Parent terms: is a sulfurtransferase activity
